Relations of Homo sapiens KLHDC2 in MSigDB transcription factor motif sets, through Pathway Commons

KLHDC2 has its expression controlled by FOXF2; FOXO1; FOXO4; LEF1; REPIN1.